Disease: Choristoma
Species: Homo sapiens
Database: Rat Genome Database disease ontology annotations
Description: A mass of histologically normal tissue present in an abnormal location.
Identifier: DOID:9000660
Synonyms: Aberrant Tissue; Aberrant Tissues; Choristomas; Ectopic Tissue; Ectopic Tissues; Heterotopic Tissue
Parent terms: is a Anatomical Pathological Conditions
Evidence codes: IAGP association of genotype and phenotype

Genes annotated directly (9):
- ADGRG1 (adhesion G protein-coupled receptor G1): IAGP from ClinVar
- COL11A1 (collagen type XI alpha 1 chain): IAGP from ClinVar PMID:25741868
- MTOR (mechanistic target of rapamycin kinase): IAGP from ClinVar PMID:25741868
- NIPBL (NIPBL cohesin loading factor): IAGP from ClinVar PMID:15146185
- PAFAH1B1 (platelet activating factor acetylhydrolase 1b regulatory subunit 1): IAGP from ClinVar PMID:10441340
- PDCD10 (programmed cell death 10): IAGP from ClinVar PMID:24689081
- RBPJ (recombination signal binding protein for immunoglobulin kappa J region): IAGP from ClinVar
- TBL1XR1 (TBL1X/Y related 1): IAGP from ClinVar PMID:35101336
- TUBB2B (tubulin beta 2B class IIb): IAGP from ClinVar PMID:22591407
